Factor: NFIL3 (nuclear factor, interleukin 3 regulated) (part 3 of 4)
Species: Homo sapiens
Database: GTRD 20.06
Method: at least one ChIP-seq meta-cluster of the factor in the promoter, -1000 to +100 bp from the transcription start site

Bound genes, continued:
HPD, HPN, HPN-AS1, HPR, HPS3, HPS4, HPS6, HPX, HRCT1, HRG, HRH3, HS1BP3, HS1BP3-IT1, HS2ST1, HS3ST2, HS3ST3B1, HS3ST5, HSBP1, HSCB, HSD11B1L, HSD11B2, HSD17B1-AS1, HSD17B11, HSD17B12, HSD17B14,
HSD17B2, HSD17B3-AS1, HSD17B4, HSD17B6, HSD17B7, HSD17B7P2, HSD17B8, HSD3B7, HSD52, HSDL2, HSF4, HSP90AA1, HSP90AB1, HSP90B1, HSPA13, HSPA14, HSPA1B, HSPA2, HSPA2-AS1, HSPA4L, HSPA5, HSPA5-DT, HSPA6, HSPA8, HSPA9,
HSPB6, HSPB9, HSPBAP1P1, HSPBP1, HSPD1, HSPE1, HSPE1-MOB4, HSPH1, HTD2, HTR5A, HTR7P1, HTRA2, HTT, HTT-AS, HUS1, HYAL1, HYAL2, HYCC2, HYOU1, HYPK, IARS1, IARS2, IBA57, IBA57-DT, IBTK,
ICA1L, ICAM1, ICAM3, ICE1, ICE2, ID1, ID2, ID2-AS1, ID3, IDE, IDH1, IDH1-AS1, IDH2, IDH3B, IDH3G, IDNK, IER2, IER3IP1, IFFO1, IFI6, IFIH1, IFIT1, IFIT2, IFIT3, IFITM2,
IFNGR1, IFNL4P1, IFRD1, IFRD2, IFT122, IFT172, IFT20, IFT22, IFT38, IFT43, IFT46, IFT56, IFT70B, IFT74, IFT74-AS1, IFT80, IFT88, IFTAP, IGBP1, IGDCC3, IGDCC4, IGF1R, IGF2BP2, IGF2BP2-AS1, IGF2R,
IGFBP1, IGFBP6, IGFL4, IGFLR1, IGHMBP2, IGKV6D-41, IGLV1-47, IGLV1-51, IGLV6-57, IGLVV-66, IGSF1, IGSF23, IGSF8, IKBKB, IKBKE, IKBKG, IKZF3, IKZF4, IKZF5, IL13RA1, IL17RC, IL17RD, IL1B, IL1R1, IL1R1-AS1,
IL1RAP, IL1RN, IL21R, IL23A, IL27, IL32, IL34, IL40, IL4R, IL5, IL6, IL6R, IL6ST, IL6ST-DT, IL9RP4, ILF2, ILF3, ILF3-DT, ILK, ILKAP, IMMP2L, IMPA1, IMPDH2, INAVA, INCA1,
ING1, ING3, ING4, ING5, INHBE, INKA1, INO80B, INO80B-WBP1, INO80C, INO80D, INO80E, INPP1, INPP5A, INPP5B, INPP5D, INPP5K, INSIG2, INSL6, INSR, INTS1, INTS10, INTS12, INTS14, INTS4, INTS5,
INTS6-AS1, INTS7, INTS9, IP6K2, IPO11, IPO4, IPO5, IPO7, IPPK, IQCB1, IQCE, IQCH-AS1, IQGAP2, IQSEC1, IRAG1-AS1, IRAK4, IREB2, IRF1, IRF2, IRF2-DT, IRF2BP1, IRF2BP2, IRF2BPL, IRF3, IRF9,
IRGQ, IRS1, ISCA1, ISG15, ISG20, ISG20L2, ISL2, ISLR2, ISOC1, ISOC2, IST1, ISY1, ISY1-RAB43, ITCH, ITFG1, ITFG2, ITFG2-AS1, ITGA1, ITGA2, ITGA2B, ITGA3, ITGA6, ITGA9, ITGA9-AS1, ITGAE,
ITGAL, ITGB1, ITGB1-DT, ITGB1BP1, ITGB2, ITGB3BP, ITGB4, ITGB5, ITGB7, ITIH1, ITIH2, ITIH4, ITIH5, ITK, ITM2B, ITPKA, ITPR1, ITPR2, ITPRID2, ITPRIP, ITSN1, IVD, IWS1, JADE1, JAG1,
JAGN1, JAKMIP1-DT, JAM2, JAML, JARID2-AS1, JDP2, JMJD1C, JMJD4, JMY, JOSD1, JPT1, JPX, JRK, JRKL, JSRP1, JUN, JUNB, KAAG1, KALRN, KANK1, KANK1-AS1, KANK4, KANSL1, KANSL1L, KANSL3,
KARS1, KAT14, KAT2A, KAT6A, KAT7, KAT8, KATNA1, KATNB1, KATNBL1, KAZALD1, KAZALD1-DT, KBTBD11-OT1, KBTBD2, KBTBD4, KBTBD6, KBTBD6-DT, KBTBD7, KCNB1, KCNC1, KCNC3, KCNH1, KCNH6, KCNIP2-AS1, KCNJ11, KCNJ15,
KCNJ9, KCNK12, KCNQ1OT1, KCNQ2, KCP, KCTD14, KCTD18, KCTD19, KCTD2, KCTD20, KCTD21, KCTD3, KCTD5, KCTD6, KCTD7, KCTD8, KCTD9, KDELR3, KDF1, KDM1A, KDM2A, KDM3A, KDM3B, KDM4B, KDM4D,
KDM5B, KDM5C, KDM5D, KDM6A, KDM6B, KDM7A, KDM7A-DT, KDM8, KDSR, KHDC4, KHDRBS1, KHDRBS3, KHK, KHNYN, KIAA0232, KIAA0319, KIAA0319L, KIAA0513, KIAA0586, KIAA0825, KIAA0930, KIAA1217, KIAA1328, KIAA1586, KIAA1671,
KIDINS220, KIF11, KIF13A, KIF13B, KIF14, KIF16B, KIF18A, KIF18B, KIF1C, KIF21A, KIF22, KIF2A, KIF5A, KIF5B, KIF9, KIFC1, KIFC3, KLB, KLC1, KLC2, KLC4, KLF10, KLF11, KLF15, KLF3,
KLF6, KLHDC10, KLHDC2, KLHDC3, KLHDC4, KLHDC7A, KLHL11, KLHL12, KLHL20, KLHL21, KLHL22, KLHL27, KLHL28, KLHL38, KLHL5, KLHL7, KLHL8, KLK10, KLK6, KLKB1, KLLN, KMO, KMT2A, KMT2C, KMT5A,
KMT5C, KNG1, KNL1, KNSTRN, KNTC1, KPNA3, KPNA6, KPNA7, KPNB1, KPNB1-DT, KPTN, KRABD2, KRABD3, KRABD4, KRAS, KRIT1, KRR1, KRT10, KRT10-AS1, KRT15, KRT17, KRT18, KRT18P67, KRT19, KRT23,
KRT8, KRTAP10-4, KRTAP3-1, KRTAP5-7, KRTAP5-AS1, KRTCAP2, KSR1, KTI12, KXD1, KYAT1, KYNU, L3MBTL1, LACC1, LACTB, LACTB2-AS1, LACTBL1, LAD1, LAMB4, LAMC3, LAMP1, LAMP2, LAMTOR1, LAMTOR3, LAMTOR5, LAMTOR5-AS1,
LANCL1, LAP3, LAPTM4A, LAPTM4B, LARP1, LARP4, LARS1, LARS2, LAS1L, LASP1, LATS1, LATS2, LAX1, LBX2-AS1, LCA5, LCAT, LCDR, LCK, LCLAT1, LCN12, LCN15, LCOR, LCORL, LCP2, LDAH,
LDHA, LDHBP1, LDHD, LDLR, LDLRAD4, LDLRAD4-AS3, LEAP2, LEMD1, LEMD2, LEMD3, LENG8, LENG8-AS1, LENG9, LEO1, LEPR, LEPROT, LETM1, LETM2, LFNG, LGALS1, LGALS2, LGALS3BP, LGALS8, LGALS8-AS1, LGALSL,
LGI4, LGMN, LGR4, LGR5, LHFPL2, LHFPL4, LHFPL5, LHX6, LHX9, LIAS, LIG1, LIG3, LIG4, LIM2, LIMA1, LIMD1, LIME1, LIMK2, LIMS1, LIN28B, LIN28B-AS1, LIN37, LIN54, LIN7C, LIN9,
LINC-PINT, LINC00112, LINC00160, LINC00216, LINC00222, LINC00229, LINC00240, LINC00242, LINC00254, LINC00261, LINC00297, LINC00303, LINC00339, LINC00345, LINC00460, LINC00466, LINC00467, LINC00479, LINC00528, LINC00609, LINC00616, LINC00620, LINC00652, LINC00662, LINC00667,
LINC00680, LINC00853, LINC00857, LINC00886, LINC00921, LINC00933, LINC00941, LINC00957, LINC01038, LINC01074, LINC01089, LINC01091, LINC01098, LINC01101, LINC01124, LINC01128, LINC01132, LINC01134, LINC01140, LINC01145, LINC01149, LINC01224, LINC01234, LINC01270, LINC01271,
LINC01275, LINC01276, LINC01278, LINC01291, LINC01293, LINC01322, LINC01409, LINC01426, LINC01431, LINC01484, LINC01506, LINC01547, LINC01549, LINC01585, LINC01600, LINC01607, LINC01635, LINC01671, LINC01739, LINC01767, LINC01775, LINC01820, LINC01827, LINC01829, LINC01831,
LINC01843, LINC01844, LINC01849, LINC01852, LINC01876, LINC01909, LINC01960, LINC01990, LINC02009, LINC02015, LINC02028, LINC02029, LINC02068, LINC02093, LINC02104, LINC02131, LINC02139, LINC02159, LINC02166, LINC02168, LINC02171, LINC02186, LINC02193, LINC02243, LINC02259,
LINC02275, LINC02280, LINC02288, LINC02323, LINC02324, LINC02331, LINC02351, LINC02352, LINC02363, LINC02366, LINC02371, LINC02410, LINC02418, LINC02453, LINC02454, LINC02482, LINC02499, LINC02532, LINC02537, LINC02541, LINC02542, LINC02569, LINC02579, LINC02593, LINC02611,
LINC02614, LINC02615, LINC02722, LINC02739, LINC02754, LINC02763, LINC02800, LINC02880, LINC02889, LINC02897, LINC02901, LINC02920, LINC02950, LINC02965, LINC02980, LINC02983, LINC02985, LINC02987, LINC03009, LINC03011, LINC03064, LINC03100, LINC03143, LINC03146, LINC03235,
LINGO1, LINGO1-AS1, LIPA, LIPT1, LITAFD, LITATS1, LIX1L-AS1, LL0XNC01-250H12.3, LLGL2, LMAN1L, LMBR1, LMBRD1, LMCD1, LMF1, LMF2, LMNA, LMNB1, LMNB1-DT, LMNB2, LMNTD2, LMTK1, LMTK2, LNC-LBCS, LNC-RHL1, LNCATV,
LNCMB1, LNCOC1, LNCTAM34A, LNX1, LOC100128334, LOC100128362, LOC100128770, LOC100130587, LOC100130612, LOC100131496, LOC100132857, LOC100287498, LOC100288637, LOC100419293, LOC100419572, LOC100419912, LOC100421775, LOC100422188, LOC100505985, LOC100506235, LOC100507053, LOC100507250, LOC100507562, LOC100652758, LOC100652967,
LOC100996437, LOC100996660, LOC101926907, LOC101927344, LOC101927468, LOC101927608, LOC101927609, LOC101927687, LOC101927702, LOC101927708, LOC101927822, LOC101927993, LOC101928053, LOC101928450, LOC101928565, LOC101928844, LOC101928894, LOC101929408, LOC101929536, LOC101929566, LOC101929698, LOC102723834, LOC102724023, LOC102724087, LOC102724877,
LOC105274304, LOC105369167, LOC105369187, LOC105369728, LOC105370047, LOC105370103, LOC105370532, LOC105370777, LOC105371240, LOC105371773, LOC105371789, LOC105372165, LOC105372295, LOC105372480, LOC105372705, LOC105372988, LOC105374308, LOC105375070, LOC105376292, LOC105377329, LOC105379178, LOC107984851, LOC107984948, LOC107986277, LOC112267969,
LOC124900192, LOC124900256, LOC124900275, LOC124900322, LOC124900324, LOC124900372, LOC124900380, LOC124900399, LOC124900409, LOC124900476, LOC124900538, LOC124900559, LOC124901355, LOC124901405, LOC124902860, LOC124902923, LOC124903031, LOC124903387, LOC124903567, LOC124903629, LOC124904048, LOC124904072, LOC124904154, LOC124904242, LOC124904411,
LOC124904631, LOC124904634, LOC124904669, LOC124904686, LOC124904695, LOC124904721, LOC124904769, LOC124904890, LOC124904965, LOC124905119, LOC124905134, LOC124906145, LOC124906194, LOC124906209, LOC124909425, LOC127814295, LOC284788, LOC388282, LOC730098, LOC730668, LOH12CR2, LONP1, LONP2, LONRF1, LONRF3,
LOX, LOXL4, LPAR6, LPCAT3, LPGAT1-AS1, LPIN1, LPIN2, LPIN3, LPP, LRBA, LRCH4, LRG1, LRIF1, LRIG1, LRIG2, LRMDA, LRP10, LRP12, LRP1B, LRP2, LRP2BP, LRP2BP-AS1, LRP3, LRP6, LRPPRC,
LRR1, LRRC1, LRRC14, LRRC2, LRRC23, LRRC27, LRRC28, LRRC31, LRRC36, LRRC37A15P, LRRC37A3, LRRC37A5P, LRRC37B, LRRC40, LRRC42, LRRC46, LRRC47, LRRC49, LRRC4C, LRRC51, LRRC57, LRRC58, LRRC59, LRRC61, LRRC71,
LRRC75B, LRRC8A, LRRC8D, LRRC8E, LRRC9, LRRCC1, LRRD1, LRRFIP2, LRRIQ3, LRRTM3, LRSAM1, LSAMP, LSG1, LSM10, LSM11, LSM12, LSM14A, LSM2, LSM4, LSM5, LSP1, LSS, LTA4H, LTAP1, LTB4R2,
LTBP1, LTBP4, LTN1, LTO1, LTV1, LUC7L, LUC7L2, LUC7L3, LUCAT1, LURAP1L, LURAP1L-AS1, LUZP1, LY6G5C, LY6S-AS1, LYL1, LYPD5, LYPLA1, LYPLA2, LYPLAL1, LYPLAL1-DT, LYRM1, LYRM7, LYSMD1, LYSMD3, LYST,
LYZ, LZIC, LZTFL1, LZTS3, MAB21L3, MACF1, MACO1, MACROH2A1, MAD1L1, MAD2L1BP, MAD2L2, MADCAM1, MAEL, MAF, MAF1, MAFA, MAFB, MAFK, MAG, MAGI1-IT1, MAGI2-AS3, MAGOH, MAGOH-DT, MAGOHB, MAGT1,
MALAT1, MALSU1, MAMDC2, MAML2, MAML3, MAMSTR, MAN1A1, MAN1A2, MAN1C1, MAN2A1, MAN2A2, MAN2C1, MANBAL, MANSC1, MAP1LC3B, MAP2K1, MAP2K3, MAP2K4, MAP2K6, MAP3K1, MAP3K11, MAP3K12, MAP3K13, MAP3K19, MAP3K4-AS1,
MAP3K6, MAP3K7, MAP3K8, MAP3K9, MAP3K9-DT, MAP4, MAP4K1, MAP4K3, MAP4K3-DT, MAP4K5, MAPDA, MAPK13, MAPK14, MAPK4, MAPK6, MAPK6-DT, MAPK8, MAPK8IP2, MAPK8IP3, MAPKAPK3, MAPKAPK5, MAPKAPK5-AS1, MAPKBP1, MAPRE2, MARCHF10,
MARCHF2, MARCHF3, MARCHF4, MARCHF5, MARCHF6, MARCHF6-DT, MARCHF7, MARCHF8, MARF1, MARK4, MARS1, MARS2, MASP1, MASP2, MAST1, MAST2, MAST3, MASTL, MAT1A, MAT2A, MAT2B, MATCAP1, MATK, MATN1-AS1, MATR3,
MAVS, MAZ, MB21D2, MBD1, MBD2, MBD6, MBIP, MBL2, MBLAC1, MBNL1, MBNL3, MBTD1, MBTPS1, MBTPS2, MC5R, MCAM, MCAT, MCC, MCCC1, MCF2L, MCF2L2, MCFD2, MCL1, MCM10, MCM2,
MCM3AP, MCM3AP-AS1, MCM5, MCM7, MCM8, MCM8-AS1, MCMBP, MCOLN1, MCRIP2, MCTP1, MCTS1, MCTS2, MDC1, MDH1, MDH1B, MDM2, MDN1, MEA1, MEAF6, MECP2, MED1, MED12L, MED13, MED15, MED15P9,
MED16, MED17, MED18, MED20, MED22, MED23, MED24, MED25, MED26, MED29, MED30, MED4, MED9, MEF2A, MEF2C, MEF2D, MEGF11, MEIOB, MEIS1, MEIS2, MELK, MEMO1, MEP1A, MEPCE, MERTK,
MEST, MET, METAP1, METAP1D, METAP2, Metazoa_SRP, METRN, METTL1, METTL13, METTL15, METTL18, METTL21A, METTL25, METTL25B, METTL26, METTL2A, METTL2B, METTL3, METTL4, METTL5, METTL8, METTL9, MFAP1, MFAP3, MFAP4,
MFF, MFF-DT, MFGE8, MFN1, MFN2, MFRP, MFSD1, MFSD11, MFSD12, MFSD6, MFSD8, MGAT1, MGAT2, MGAT5, MGAT5B, MGME1, MGRN1, MGST1, MGST2, MIA2, MIA3, MIAT, MIB1, MICA, MICAL2,
MICB, MICF, MICU1, MICU2, MID1IP1, MIDEAS, MIDN, MIEF1, MIEN1, MIF4GD, MIF4GD-DT, MIGA1, MIMS1, MIMT1, MINCR, MINDY1, MINDY2, MINDY2-DT, MINK1, MIOX, MIPEP, MIPEPP3, MIR1-1HG, MIR100HG, MIR101-2,
MIR1250, MIR1273C, MIR1289-1, MIR1299, MIR1302-3, MIR145, MIR153-1, MIR1538, MIR193BHG, MIR194-2HG, MIR210, MIR210HG, MIR2113HG, MIR2276, MIR22HG, MIR300, MIR3131, MIR3142HG, MIR3154, MIR3180-5, MIR3189, MIR3195, MIR3196, MIR320A, MIR34AHG,
MIR3613, MIR3622B, MIR3649, MIR3659, MIR3661, MIR3681HG, MIR375, MIR3912, MIR3913-1, MIR3926-2, MIR3928, MIR3976HG, MIR4309, MIR4317, MIR4435-2HG, MIR4437, MIR4456, MIR4466, MIR449C, MIR4505, MIR4515, MIR4519, MIR4521, MIR4522, MIR4530,
MIR4531, MIR4672, MIR4673, MIR4727, MIR4754, MIR4757, MIR4795, MIR4802, MIR4999, MIR5091, MIR5093, MIR5194, MIR548AQ, MIR548H2, MIR549A, MIR550B1, MIR5588, MIR5696, MIR5707, MIR5708, MIR583HG, MIR6081, MIR6124, MIR613, MIR618,
MIR638, MIR6771, MIR6781, MIR6821, MIR6853, MIR6864, MIR7-3, MIR7-3HG, MIR7153, MIR759, MIR760, MIR762HG, MIR7850, MIR7973-1, MIR9-3HG, MIR924HG, MIR933, MIRLET7I, MIRLET7IHG, MIS18A-AS1, MISFA, MISO1, MITD1, MIX23, MIXL1,
MKKS, MKLN1, MKNK2, MKRN1, MKRN2OS, MKS1, MLF1, MLF1-DT, MLF2, MLLT1, MLLT3, MLPH, MLX, MLXIP, MLXIPL, MLYCD, MMACHC, MMD, MMP15, MMP19, MMP20, MMS19, MMUT, MNAT1, MND1,
MNT, MNX1, MOB1B, MOB4, MOCOS, MOCS2, MOCS2-DT, MOCS3, MOGAT2, MOGAT3, MOGS, MON1A, MON1B, MON2, MON2-AS1, MORC2, MORC3, MORN1, MORN3, MOSPD3, MPC1, MPC2, MPDZ, MPG, MPHOSPH6,
MPHOSPH8, MPLKIP, MPND, MPP1, MPP2, MPP7, MPPE1, MPRIP, MPST, MPV17, MPZL1, MPZL2, MRAS, MRC2, MREG, MRFAP1, MRFAP1L2, MRM3, MRNIP, MRNIP-DT, MRO, MROCKI, MROH8, MRPL1, MRPL12,
MRPL13, MRPL15, MRPL16, MRPL18, MRPL19, MRPL2, MRPL20, MRPL21, MRPL22, MRPL24, MRPL27, MRPL28, MRPL3, MRPL30, MRPL33, MRPL34, MRPL36, MRPL38, MRPL39, MRPL4, MRPL40, MRPL41, MRPL43, MRPL44, MRPL45,
MRPL46, MRPL47, MRPL48, MRPL49, MRPL51, MRPL53, MRPL54, MRPL55, MRPL57, MRPL58, MRPL9, MRPS10, MRPS14, MRPS15, MRPS16, MRPS17, MRPS18A, MRPS18C, MRPS2, MRPS21, MRPS23, MRPS27, MRPS30, MRPS30-DT, MRPS31,
MRPS31P5, MRPS33, MRPS34, MRPS35, MRPS7, MRRF, MRTFB, MSANTD2, MSANTD2-AS1, MSANTD3, MSH5, MSH5-SAPCD1, MSH6, MSI2, MSI2-AS1, MSL2, MSMP, MST1, MST1L, MST1R, MSTO1, MT1F, MT2A, MTA2, MTA3,
MTARC1, MTARC2, MTBP, MTCH1, MTCL1, MTCL2, MTCO1P29, MTCO2P29, MTCO3P12, MTCO3P47, MTDH, MTERF1, MTERF3, MTERF4, MTF1, MTF2, MTFP1, MTFR2, MTG1, MTG2, MTHFD1L, MTHFD2L, MTHFR, MTHFS, MTHFSD,
MTIF2, MTLN, MTM1, MTMR10, MTMR12, MTMR9, MTNAP1, MTND6P10, MTO1, MTOR, MTRES1, MTRF1, MTRR, MTSS2, MTTP, MTUS1, MTUS1-DT, MTX2, MUC12-AS1, MUCL1, MUL1, MUS81, MVB12A, MVB12B, MVP,
MXD1, MXD3, MXI1, MXRA7, MXRA8, MYADM, MYBL1, MYBL2, MYBPC1, MYBPHL, MYC, MYCBP, MYCBP2, MYCBPAP, MYD88, MYDGF, MYEF2, MYEOV, MYG1, MYH10, MYH11, MYH7, MYH9, MYL6, MYL6B,
MYL6B-AS1, MYLK, MYLK3, MYNN, MYO10, MYO15A, MYO15B, MYO19, MYO1B, MYO1C, MYO1E, MYO5B, MYO7A, MYO9B, MYOF, MYOM1, MYOM3, MYORG, MYSM1, MZT1, MZT2A, MZT2B, N4BP1, N4BP2, N4BP2L1,
N4BP2L2, NAA20, NAA30, NAA35, NAA38, NAA50, NAA60, NAB1, NAB2, NABP1, NABP2, NACA, NAE1, NAF1, NAGPA, NAGPA-AS1, NAIF1, NAIP, NALF2, NAMPT, NAMPT-AS1, NANOS2, NANP, NANS, NAP1L4,
NAPA, NAPB, NAPEPLD, NAPG, NARS1, NARS2, NAT10, NAT8, NAV2, NAXE, NBAS, NBEAP2, NBPF11, NBPF15, NBPF19, NBPF25P, NBR1, NBR2, NCAPD2, NCAPD2P1, NCAPG, NCAPG2, NCAPH, NCAPH2, NCBP1,
NCBP2, NCBP2-AS1, NCBP2AS2, NCBP3, NCDN, NCEH1, NCK1-DT, NCMAP, NCOA3, NCOA4, NCOA5, NCOA7, NCOA7-AS1, NCOR1, NCOR2, NCR3LG1, NCSTN, NDC1, NDC80, NDE1, NDEL1, NDFIP2, NDFIP2-AS1, NDOR1, NDRG1,
NDRG2, NDRG3, NDRG4, NDST2, NDST3, NDUFA10, NDUFA11, NDUFA12, NDUFA5, NDUFA6-DT, NDUFA7, NDUFA9, NDUFAB1, NDUFAF1, NDUFAF3, NDUFAF5, NDUFAF6, NDUFB3, NDUFB4, NDUFB5, NDUFB6, NDUFB7, NDUFC1, NDUFC2, NDUFC2-KCTD14,
NDUFS1, NDUFS2, NDUFS3, NDUFS4, NDUFS7, NDUFV2, NDUFV2-AS1, NDUFV3, NEAT1, NECAB2, NECAB3, NECAP1, NECAP2, NECTIN1, NECTIN2, NEDD4, NEDD4L, NEDD9, NEK2, NEK2-DT, NEK4, NEK5, NEK6, NEK7, NEK9,
NELFA, NELFCD, NELFE, NEMF, NEMP1, NEMP2, NEMP2-DT, NES, NET1, NEU1, NEU4, NEURL2, NEURL3, NEURL4, NF1, NFAT5, NFATC4, NFE2, NFE2L1, NFE2L1-DT, NFE2L2, NFIA, NFIA-AS1, NFIB, NFIC,
NFIL3, NFKB1, NFKB2, NFKBIA, NFKBIB, NFKBID, NFKBIL1, NFKBIZ, NFU1, NFX1, NFYA, NFYB, NFYC, NGEF, NGLY1, NGRN, NHEJ1, NHERF1, NHERF2, NHLRC1, NHP2, NHSL1, NIBAN1, NIBAN2, NIBAN3,
NID1, NIFK-AS1, NINJ1, NINL, NIP7, NIPA2, NIPAL1, NIPAL2, NIPAL3, NIPBL, NIPSNAP2, NISCH, NIT2, NKAIN1, NKAIN4, NKAP, NKAPP1, NKD1, NKIRAS1, NKIRAS2, NKPD1, NKTR, NKX6-3, NLE1, NLGN2,
NLRC4, NLRC5, NLRP1, NLRP12, NLRX1, NMD3, NME1, NME1-NME2, NME4, NME6, NME9, NMNAT1, NMRAL1, NMT1, NOA1, NOC2L, NOC3L, NOC4L, NOCT, NODAL, NOL10, NOL11, NOL12, NOL3, NOL4L,
NOL7, NOL9, NOLC1, NOM1, NOMO1, NOMO2, NOMO3, NOP10, NOP14, NOP16, NOP56, NOP58, NORAD, NOS1AP, NOS2, NOS3, NOSIP, NOTUM, NOX1, NOX5, NOXA1, NPAS1, NPC1, NPC1L1, NPDC1,
NPEPPS, NPEPPSP1, NPHP1, NPHS1, NPIPB2, NPL, NPLOC4, NPM1, NPM3, NPPA-AS1, NPPB, NPPC, NPRL3, NPSR1-AS1, NPTX1, NPTXR, NQO1, NQO1-AS1, NQO1-DT, NQO2, NQO2-AS1, NR0B2, NR1D1, NR1D2, NR1H2,
NR1H3, NR1I2, NR1I3, NR2C1, NR2C2, NR2F1, NR2F2, NR2F2-AS1, NR2F6, NR3C1, NR4A1, NR6A1, NRAD1, NRAS, NRBF2, NRBP1, NRDC, NRDE2, NREP, NRF1, NRIP1, NRIP3, NRL, NRM, NRN1L,
NRP1, NRP2, NRSN2, NRSN2-AS1, NSA2, NSDHL, NSFL1C, NSG2, NSL1, NSMCE1, NSMCE2, NSMCE3, NSMCE4A, NSMF, NSRP1, NSUN4, NSUN5, NSUN6, NT5C1A, NT5C2, NT5C3A, NT5C3B, NT5DC2, NT5DC4, NT5M,
NTAN1, NTHL1, NTNG1, NUB1, NUBP1, NUBP2, NUBPL, NUCB1, NUCB2, NUCKS1, NUDC, NUDT13, NUDT16L1, NUDT3, NUDT5, NUDT7, NUDT9, NUF2, NUFIP1, NUFIP2, NUMA1, NUP107, NUP133, NUP153, NUP155,
NUP188, NUP205, NUP214, NUP35, NUP42, NUP43, NUP50, NUP50-DT, NUP54, NUP58, NUP62, NUP93, NUP98, NUPR1, NUS1, NUTM1, NUTM2A-AS1, NUTM2B-AS1, NXF1, NXN, NXPH3, NXT2, OAF, OARD1, OAT,
OAZ1, OAZ2, OAZ3, OBI1, OBSCN-AS1, ODAD3, ODAD4, ODAM, ODC1, OGA, OGDH, OGFOD2, OGFOD3, OGFR, OGFR-AS1, OGT, OIP5-AS1, OLFM1, OLFML2B, OMA1, OPA1, OPA3, OPLAH, OR10G8, OR13C5,
OR1F12P, OR2F2, ORAI1, ORC1, ORC4, ORC6, ORM1, ORM2, ORMDL1, ORMDL2, ORMDL3, OS9, OSBP2, OSBPL10, OSBPL11, OSBPL6, OSBPL7, OSBPL8, OSBPL9, OSCP1, OSER1, OSER1-DT, OSGEPL1, OSGEPL1-AS1, OSGIN1,
OSMR, OSR2, OST4, OTOA, OTOP2, OTUD3, OTUD4, OTUD6B, OTUD6B-AS1, OTUD7B, OTULIN, OTULIN-DT, OTX1, OVCA2, OVGP1, OVOL1, OXA1L, OXA1L-DT, OXCT1, OXLD1, OXNAD1, OXR1, OXSM, OXSR1, OXTR,
P2RX4, P2RX6, P2RX7, P2RY6, P2RY8, P3H1, P3H2, P3H2-AS1, P4HA1, P4HA2, P4HA3, P4HB, PA2G4, PABIR2, PABIR3, PABPN1, PACRG, PACRGL, PACSIN2, PACSIN3, PADI2, PAF1, PAFAH1B2, PAFAH1B3, PAFAH2,
PAGR1, PAH, PAIP1, PAIP2, PAK1, PAK3, PALM3, PALMD, PAM16, PAN2, PANK1, PAOX, PAPLN, PAQR4, PAQR7, PARAIL, PARD6A, PARD6B, PARD6G, PARG, PARGP1, PARL, PARN, PARP1, PARP10,
PARP12, PARP2, PARP3, PARP9, PARS2, PARVG, PATJ, PATL1-DT, PATZ1, PAX8, PAXBP1, PBDC1, PBK, PBRM1, PBX2, PC, PCAT19, PCAT7, PCBD2, PCBP1, PCBP1-AS1, PCBP2, PCBP2-OT1, PCBP4, PCCA,
PCCB, PCDH9, PCDHA7, PCDHA8, PCDHB13, PCDHB14, PCDHB8, PCDHGB4, PCED1A, PCF11, PCGF2, PCGF3-AS1, PCGF5, PCID2, PCIF1, PCK1, PCK2, PCLAF, PCM1, PCMT1, PCNA, PCNP, PCNX4, PCNX4-DT, PCOLCE,
PCSK1N, PCSK4, PCSK6, PCSK6-AS1, PCSK9, PCTP, PCYOX1, PCYT1B, PCYT2, PDAP1, PDCD2, PDCD6, PDCD7, PDCL, PDCL3, PDE11A, PDE3B, PDE4A, PDE4C, PDE4D, PDE4DIPP6, PDE5A, PDE6D, PDE8A, PDE9A,
PDF, PDGFB, PDGFRB, PDHA1, PDIA3, PDIA5, PDIA6, PDIK1L, PDK1, PDK3, PDK4, PDLIM1, PDLIM2, PDLIM5, PDP2, PDPR, PDPR2P, PDS5A, PDS5B, PDSS1, PDSS2, PDXDC2P-NPIPB14P, PDXK, PDXP, PDZD7,
PDZD8, PDZD9, PDZK1, PEAK1, PEAK3, PEBP1, PECAM1, PECR, PEDS1, PEDS1-UBE2V1, PEG3, PELATON, PELO, PELO-AS1, PELP1, PELP1-DT, PEMT, PER1, PER2, PER3, PES1, PET117, PEX1, PEX11A, PEX11G,
PEX12, PEX13, PEX14, PEX2, PEX3, PEX39, PEX5, PEX6, PFAS, PFDN1, PFDN4, PFDN5, PFDN6, PFKFB2, PFKFB3, PFKFB3-AS1, PFKFB4, PFKL, PFKM, PFN2, PGAM1, PGAM5, PGAP1, PGAP2, PGBD4,
PGBD5, PGC, PGD, PGF, PGK1, PGLS-DT, PGP, PGRMC2, PGS1, PHACTR4, PHB1, PHB2, PHC1, PHC3, PHF10, PHF11, PHF12, PHF13, PHF19, PHF20, PHF21A, PHF7, PHF8, PHIP, PHKA2,
PHKB, PHLDA1, PHLDA3, PHLDB1, PHLDB2, PHLPP1, PHOSPHO2, PHPT1, PHRF1, PHYH, PI4K2A, PI4KA, PI4KAP2, PIAS2, PICALM, PIERCE1, PIERCE2, PIEZO2, PIF1, PIGB, PIGBOS1, PIGC, PIGF, PIGG, PIGH,
PIGL, PIGM, PIGS, PIGT, PIGU, PIGW, PIH1D1, PIK3C2A, PIK3CA, PIK3CA-DT, PIK3IP1, PIK3R1, PIK3R2, PIK3R3, PIK3R4, PIK3R5, PIKFYVE, PIM1, PIM2, PIM3, PINK1, PINX1, PIP4K2B, PIP4P1, PIP4P2,
PIP5K1A, PIP5K1B, PIP5K1C, PIPOX, PITHD1, PITPNM1, PITPNM2-AS1, PITPNM3, PITRM1, PITX1-AS1, PITX3, PIWIL2, PJA1, PJVK, PKD1, PKD1L1, PKD2, PKDCC, PKHD1L1, PKIB, PKIG, PKLR, PKM, PKN1, PKN2,
PKN3, PKNOX1, PKNOX2, PKNOX2-DT, PKP3, PKP4, PKP4-AS1, PLA2G12A, PLA2G15, PLA2G4D, PLA2G6, PLAAT5, PLAC9, PLAGL2, PLBD2, PLCH1, PLCXD1, PLCXD2, PLD1, PLD3, PLEC, PLEKHA1, PLEKHA2, PLEKHA6, PLEKHA8,
PLEKHB1, PLEKHB2, PLEKHF1, PLEKHG2, PLEKHG3, PLEKHG5, PLEKHG6, PLEKHH1, PLEKHH2, PLEKHH3, PLEKHJ1, PLEKHM1, PLEKHM1P1, PLEKHM3, PLG, PLGRKT, PLIN1, PLIN2, PLK1, PLK2, PLK3, PLK4, PLLP, PLOD2, PLOD3,
PLPP1, PLPP5, PLPP6, PLPPR1, PLRG1, PLS1, PLS3, PLSCR1, PLSCR4, PLXDC1, PLXNB1, PLXNB3, PLXND1, PM20D2, PMFBP1, PMM1, PMPCB, PMS1, PMS2CL, PMS2P3, PNKD, PNLIPRP1, PNN, PNP, PNPLA2,
PNPLA3, PNPLA4, PNPLA6, PNPLA7, PNPLA8, PNPO, PNRC1, PNRC1-DT, PNRC2, POC1A, POC1B-GALNT4, POC5, POFUT1, POFUT2, POFUT3, POGK, POGLUT1, POGZ, POLA1, POLD3, POLD4, POLDIP2, POLDIP3, POLE, POLE2,
POLE4P1, POLG, POLG-DT, POLG2, POLK, POLL, POLM, POLN, POLQ, POLR1F, POLR1H, POLR1HASP, POLR2B, POLR2C, POLR2E, POLR2I, POLR2J, POLR2J3-UPK3BL2, POLR2J4, POLR2K, POLR2L, POLR2M, POLR3A, POLR3B, POLR3D,
POLR3E, POLR3F, POLR3H, POLR3K, POLRMT, POM121, POM121C, POM121L2, POMGNT2, POMP, POMT2, POMZP3, PON1, PON2, POP4, POP7, POR, POT1, POTEF, POU2AF1, POU2F2, POU6F1, POU6F2, POU6F2-AS1, PPA1,
PPA2, PPARD, PPARGC1A, PPARGC1B, PPCDC, PPCS, PPFIA1, PPFIA3, PPFIBP1, PPHLN1, PPIA, PPIAP68, PPIB, PPID, PPIF, PPIG, PPIL1, PPIL4, PPIL6, PPIP5K2, PPL, PPM1A, PPM1B, PPM1H, PPM1J,
PPM1N, PPP1CB, PPP1CC, PPP1R11, PPP1R12A, PPP1R12B, PPP1R12C, PPP1R13L, PPP1R15A, PPP1R15B, PPP1R16A, PPP1R21, PPP1R37, PPP1R3B, PPP1R3C, PPP1R3D, PPP1R3E, PPP1R3G, PPP1R8, PPP1R9A, PPP2CA, PPP2CB, PPP2R1B, PPP2R2A, PPP2R2D,
PPP2R3B, PPP2R5A, PPP2R5B, PPP2R5C, PPP3CB, PPP3CB-AS1, PPP3CC, PPP3R1, PPP4C, PPP4R2, PPP4R3A, PPP4R3B, PPP4R3B-DT, PPP4R4, PPP5D1P, PPP6C, PPP6R1, PPP6R3, PPRC1, PPT1, PPT2, PPTC7, PRAG1, PRAME, PRAME-AS,
PRANCR, PRCC, PRDM10, PRDM16, PRDM9, PRDX1, PRDX3, PRDX4, PRDX6, PREB, PRELID1, PRELID2, PREP, PREPL, PREX1, PREX2, PRH1, PRICKLE3, PRIM1, PRIM2, PRIMPOL, PRKAA1, PRKAB1, PRKAB2, PRKACA,
PRKAR2A, PRKAR2A-AS1, PRKCE, PRKCH, PRKCSH, PRKCZ, PRKD3, PRKD3-DT, PRKN, PRKRA, PRLR, PRM3, PRMT2, PRMT3, PRMT5, PRMT5-DT, PRMT6, PRMT9, PRND, PRNP, PRO1804, PROC, PROCR, PRODH2, PRORSD1P,
PROS1, PROSER3, PROX1, PROX1-AS1, PROZ, PRPF18, PRPF19, PRPF3, PRPF31, PRPF38A, PRPF4, PRPF40A, PRPF40B, PRPF6, PRPS1, PRPSAP1, PRR11, PRR13, PRR14L, PRR29, PRR3, PRR5, PRR7, PRRC2A, PRRC2B,
PRRC2C, PRRG2, PRRT1, PRRT1B, PRRT3-AS1, PRSS23, PRSS27, PRTG, PRUNE1, PRUNE2, PRXL2B, PSAPL1, PSCA, PSD3, PSD4, PSEN1, PSENEN, PSMA1, PSMA3-AS1, PSMA5, PSMA6, PSMA7, PSMB1, PSMB10, PSMB3,
PSMB4, PSMB5, PSMB6, PSMB7, PSMB8, PSMB9, PSMC1, PSMC2, PSMD1, PSMD11, PSMD12, PSMD13, PSMD14, PSMD14-DT, PSMD3, PSMD4, PSMD6, PSMD8, PSMD9, PSME1, PSME2, PSME2P3, PSME3, PSMF1, PSMG2,
PSMG3, PSMG3-AS1, PSMG4, PSORS1C1, PSPH, PSRC1, PSTK, PSTPIP1, PTBP1, PTBP2, PTCD1, PTCH1, PTDSS1, PTDSS2, PTEN, PTGES2, PTGES2-DT, PTGFRN, PTGR1, PTGR2, PTGR3, PTHLH, PTK2, PTK2B, PTK7,
PTMA, PTMS, PTOV1, PTOV1-AS1, PTP4A1, PTP4A2, PTPA, PTPN11, PTPN12, PTPN14, PTPN21, PTPN4, PTPRA, PTPRG, PTPRG-AS1, PTPRH, PTPRK, PTPRM, PTPRN, PTPRS, PTPRU, PTRH1, PTRH2, PTTG1, PTTG1IP,
PUF60, PUM1, PUM2, PUM3, PURA, PURB, PURPL, PUS1, PUS10, PUS7L, PVRIG, PWP1, PXK, PXMP2, PXN-AS1, PXT1, PXYLP1, PYCR1, PYCR2, PYCR3, PYGB, PYGL, PYROXD1, QDPR, QSOX1,
QSOX2, QTGAL, QTRT2, R3HCC1, R3HCC1L, R3HDM1, R3HDM2, R3HDM2-DT, R3HDML-AS1, RAB11A, RAB11B, RAB11B-AS1, RAB11FIP1, RAB11FIP3, RAB11FIP4, RAB13, RAB14, RAB17, RAB17-DT, RAB18, RAB1A, RAB20, RAB21, RAB24, RAB26,
RAB27A, RAB2B, RAB30, RAB30-DT, RAB31, RAB33B, RAB33B-AS1, RAB37, RAB3GAP1, RAB3IL1, RAB3IP, RAB3IP-DT, RAB40C, RAB42, RAB43, RAB4A, RAB4A-AS1, RAB5C, RAB5IF, RAB6A, RAB7A, RAB8B, RAB9A, RABAC1, RABEP2,
RABGAP1, RABGAP1L-DT, RABGEF1, RABGGTA, RABGGTB, RABL2A, RABL2B, RAC1, RACK1, RAD1, RAD17, RAD18, RAD21, RAD23B, RAD50, RAD51, RAD51-AS1, RAD51B, RAD52, RAD54B, RAD9B, RADX, RAF1, RAG2, RAI1,
RAI14, RALB, RALGAPA1P1, RALGAPB, RALGDS, RAMP1, RAN, RANBP1, RANBP10, RANBP2, RANBP3, RANBP3-DT, RANBP6, RANGAP1, RAP1GAP, RAP1GDS1, RAP2A, RAP2B, RAP2C, RAP2C-AS1, RAPGEF1, RAPGEF3, RAPGEF5, RAPGEF6, RARA
